ZNF629 (zinc finger protein 629) (part 2 of 2)
Homo sapiens, GTRD 20.06

Method: at least one ChIP-seq meta-cluster of the factor in the promoter, -1000 to +100 bp from the transcription start site

Bound genes, continued:
DRG2, HS2ST1, ENSG00000277072, ENSG00000237553, MRPL38, ZNF213-AS1, BOLA1, MIR3162, RNU6-920P, ENSG00000262728, ENSG00000277444, TIPRL, GLOD4, PEX14, COMMD1, ZDHHC7, ABRACL, RAB6A, KCTD13, MTHFD2, CCT7, ENSG00000227925, KICS2, ALG1, GANC,
ELMO1, LSM2, ZNF571, TMEM18-DT, SHCBP1, HDLBP, FADS2, ZNF321P, SEC31A, HOMER1, TCF3, COA1, ZNF213, CDKL5, ENSG00000270896, SLC25A3, PHYHIP, NUCB2, MAPKAPK5-AS1, LOC100507250, AL353651.1, KLHL21, TRAPPC4, PPME1, SRSF1,
ENSG00000259562, CDR2, AMPD2, RANBP1, USP15, DDX10, KBTBD3, CEP85L, FEN1, CRKL, EIF3H, DLX6, TBC1D32, ENSG00000275646, AC243547.2, PDCD6IPP2, COQ6, GNAS, ENTR1, LDB3, PIPOX, NPM1, OSCP1, RPL7L1, NSUN2,
PTPDC1, AAAS, APOBEC3B, LOC105372165, CASTOR3P, CDC25B, GLT8D2, UBE4B, ZBED6, TMEM101, OBSL1, TMEM263, DOCK7-DT, MN1, TPR, ESYT2, CABP1, EIF4G3, GPNMB, GAS5, TBC1D2, GOLGA1, ENSG00000255663, NDST4, SSR1P2,
SNORD104, CLPB, TOM1L2, ADPRS, KCTD3, EIF2B4, SMAD7, ENSG00000235647, EXOSC6, HOXC10, ENSG00000255236, MNT, PPP2R1A, TBC1D22A, DNAJC14, RPS11, FAM86EP, DNPEP, HAGHL, RCAN1, NDUFC2, SDCCAG8, RNF157-AS1, MBD5, ZDBF2,
AC003991.1, ENSG00000267239, PITX1, TRAK1, ENSG00000272523, CBX5, PEF1, LRPPRC, APOLD1, INHA, TSC22D3, TPT1, ZBTB37, PLEKHM3, ITFG2, VEGFA, PTGES3L-AARSD1, DNAJB11, EMC3, FAM133B, ENTPD6, MIR4638, PIH1D2, PLTP, VRK1,
MICAL3, RRP8, ECE1, PRRG2, EIF1AX, NFKBID, VWA8-AS1, TMEM209, C12orf76, STX18, RBBP9, CDK11A, CDK5RAP1, NDST2, FTSJ3, C10orf88, ARF1, AC010327.5, NDRG2, CSAD, TMUB2, RPS27L, BCL2L2-PABPN1, ENSG00000261067, LLPH-DT,
FGF19, NFKBIA, VAV2, FMN2, TRAF3IP2, ACSL3, SMCHD1, TTC17, TMEM9, SLC48A1, WDR83OS, METTL2A, DTNA, ADAMTS6, NDUFA7, RBPMS, TBPL1, TOR1AIP1, AL049648.1, HDAC8, S100A2, ENSG00000273129, AC118553.1, LSM10, MARS1,
ZBTB20, H2BC6, MYNN, SRD5A1, ENSG00000267662, SDHC, PAX6, ZNF721, ENSG00000227036, EXOSC9, DNTTIP2, AC008406.3, GDAP2, RPL6, ZNF711, SOX8, OTULIN-DT, BBS1, AC011481.1, ZAR1L, GABBR1, ENSG00000255292, PAK1, AC005606.2, HBP1,
HNRNPF, GARNL3, ZNF18, AL139035.1, LINC00254, HERC1, ENO1-AS1, ZNF687, FLT3LG, CEPT1, METTL14-DT, SLC39A9, NLGN1, USP31, EPB41L3, NEDD8-MDP1, EIF1, ABR, ENSG00000168852, LAMP1, ENSG00000273537, LOC124904642, JOSD1, EEF2, ENSG00000141858,
BCAN-AS2, CHRNB4, ENSG00000267140, TXNIP, TMEM242, SKIL, AC024619.1, ATP5MC1, SEPTIN9, GTF2B, IMPDH2, NBDY, PHF3, PINX1, MAP4, ENSG00000283151, ENSG00000237021, TMEM192, INTS9, NEIL1, GSTCD, LINC-PINT, AC114488.3, AC015795.1, KTI12,
MGRN1, AC092944.1, OSER1-DT, PEX1, RBPMS-AS1, LOC646012, MIR9-3HG, MRPL1, AP005137.2, SNX21, H2AC16, DUS3L, CSGALNACT1-AS1, KRT75, RPS29, ENSG00000280161, TRAPPC3, LINC02609, TRMT5, RPL34-DT, TGM2, RAB11FIP5, FOXB1, EMC8, TSGA10,
DDX27, MTBP, NCAM1, ARID5B, ZNF565, BRD2, AC074286.1, PIGT, GSKIP, FZD1, TAFA2, NHP2, RAB5IF, MCTS2, PRKAR1A, HSPH1, AC103724.3, ENSG00000258677, KIF18A, POP5, ENSG00000258691, C1D, RN7SL346P, YWHAH, EPS8,
KCTD8, ENSG00000267261, USP35, PARP6, ENSG00000272916, GIPC1, WDR18, POLR2C, EPB41, DDX55, COL4A6, ENSG00000214439, WBP1, DLST, BRCA2, GON7, ZNF230, SMG6, ASTE1, LOC101928924, OST4, RETREG2, DHX36, STING1, KCTD5,
PSPH, ENSG00000267265, NSMCE2, ENSG00000267001, RPS27, AC093152.1, ZNF200, USH1C, CTNNA1, HAPLN2, FAM218A, C6orf62, VTRNA1-2, PARN, UBAP1, CCN2, ENSG00000280351, FASTKD3, MORC3, SCN3B, JPX, SGK1, CD151, RIOK1, AC093503.1,
MRPS30-DT, AC115102.1, KRABD3, POLR2K, MXRA7, ENSG00000224412, LCMT2, HIVEP3, RFC1, ENSG00000272104, ENSG00000236617, TFAP4, CXXC5, AL157392.4, ENSG00000260404, ZNF227, REX1BD, NDUFV3, AP3M2, ZNF805, B3GALT9, ITGA2B, GRM3, NFYC, ZNF19,
MED6, CENPK, SF3A3, CMC2, ELOVL1, ACOT9, RAD18, HK2-DT, SLC6A12, DPY19L4, NDUFB3, TOP3B, SNAP23, MEPCE, JMJD1C, CALD1, SEPTIN7P13, ENSG00000256825, MYO5C, RFX5-AS1, RAC1, PKMYT1, NUBP2, SPAG9, CEP350,
LRCH4, LINC00910, CCDC157, ERMARD, ENSG00000253227, PIK3CA, CCNA2, ENSG00000267299, MAPK6, R3HCC1, DENND4B, VXN, PIH1D1, ENSG00000279886, KIF5C, AP006621.1, SULT4A1, TRIM24, RAB5C, DOCK7, MIR4710, TYRO3, ATG7, ZMYND15, LOC124900256,
CEP170, SNRNP40, ENSG00000272146, SKAP1, ENSG00000270316, ENTPD4, WTAP, ENSG00000249112, PTBP1, SEC13, MRPL47, GTF2IRD1P1, MFGE8, GUSBP11, AC034102.3, ENSG00000250762, NSMCE1, NDUFB2, RPL24, RPS25, RFTN1, AARS2, ZNF230-DT, SLC6A6, ADIG,
ENSG00000282682, LRRC9, ENSG00000280852, PIAS1, PET100, ALG10B, ENSG00000144455, STARD10, STARD3NL, FAM8A1, RASSF4, ZNF169, ENSG00000260778, NIP7, ENSG00000064489, SH3RF2, LOC124900430, LINC01739, GTSF1L, EXOSC3, IQGAP2, LRRC51, SBDS, ENSG00000260927, EEIG2,
ZC3H12A, NICN1, MED20, COMMD4, POC5, KRT19P2, MAST1, CDC37L1, RN7SL446P, KLF13, KDM4D, RHBDF1, DDX47, HSPA4, STMN4, SEPTIN10, TMEM147, RBM45, AFF4, UBXN6, BCL11A, HNRNPH3, ENSG00000198106, LMBR1, MNAT1,
MAPK1, WHR1, COG8, SEPTIN2, GALE, LIAS, UBE4A, NECTIN2, FAF2, ZNF383, PTGER2, SHOC2, PIK3CA-DT, SMG1P3, STAT1, ENSG00000256742, PELI2, UBA6-DT, LMNB1, STK10, ENSG00000259712, CNTROB, ENSG00000225760, PRPF18, TMEM263-DT,
METTL15, FBXW7, MEMO1P4, SMARCA5, MED18, ENSG00000246263, STK11, RNF145, MIR4512, ISCA1, OCIAD1, TNRC6C, MED29, PIGG, SARAF, ENSG00000259066, AOPEP, CLTC, TSKU-AS1, SLC7A11, SAP30-DT, STX8, XPO7, PRKAG1, THAP5,
FRG1-DT, ENSG00000257155, PLBD2, MTMR9, FYCO1, HDAC4, ENSG00000223797, CCND2, Z98752.4, TJP1, PPHLN1, MAPK9, GDE1, RRS1, HAP1, STRN3, POLDIP2, CYSTM1, COMMD9, GGA2, TMEM170B, DAB1, ATAD3A, SPRTN, KCNQ1OT1,
CCDC68, ENSG00000235494, ENSG00000231409, AGBL3, APBA3, MAGOHB, UBQLN1, C17orf75, ZNF683, AP1G1, SOCS7, AP003774.1, EMC1-AS1, RPS16, HMGN1, ADAT1, MEIS1, ANXA4, ZFYVE27, LINC02846, SELENOS, RPL21, ENSG00000258957, ENSG00000225506, ACOT7,
ZNF341, TNFRSF19, ARHGEF7, SRGAP1, TRAPPC8, ATP5MC3, PIGU, SDHAF1, GFM2, CHAF1A, SCG2, TCAIM, LOC100421775, TRAV8-2, AC098934.4, FBXO8, EXOSC4, FLRT3, PSMF1, FRG1, GSE1, RAD51AP1, PRPF31, UTP14A, HP1BP3,
WDR70, LTBP4, NR1H2, LOC101927018, NUBPL, RALGAPB, TAS1R1, TMTC4, ZNF284, IFT56, RITA1, ENSG00000245904, RPL27A, H2BC16P, NEK10, ZNF444, ENSG00000267598, VPS45, EMD, LAPTM4A, ARAP1, AC073530.1, RNF216, ENSG00000215154, WARS1,
FKBP2, WEE2-AS1, SPNS1, ZNF212, KYAT3, AC040914.1, AP001160.3, AL392172.1, HCG18, PLEKHG1, SHISA5, FAN1, CCT8, KDM1A, MAD1L1, OXCT1, ACBD5, ZNF10, CAPN10, CXCL2, UNC5B-AS1, ZNF136, CHILL1, ASB8, AJUBA,
AL033381.2, AC005523.1, TRCR1, SYMPK, IBA57-DT, ENSG00000240790, SNRPA, ZGRF1, LETMD1, NR4A1, FBXO48, AP1B1, FAM174A-DT, BPIFC, WDR37, TEDC1, C2CD4C, RFC5, PSMB6, CENPE, DCAF1, PLAA, TLN1, KLRK1, KCNN2,
EYA1, IGF2BP3, KBTBD7, NUP160, ATAT1, NOC3L, C6orf52, ZNF674, SRSF11, NTRK2, FOSL1, DDX52, ENSG00000235790, MRPS15, IPO13, ANKRD10, RBM17, EOLA2, DDX11L10, VPS26A, AC022098.4, ZNF304, LOC392266, FOXP4-AS1, SLC9A6,
SCG5-AS1, CYP26B1, C19orf73, GNS, TTC5, TSSC4, ENSG00000251026, CARM1, SPATA7, ARMCX3, AC068234.3, ZNF555, TRAJ7, ZNF839, LINC01227, SMIM2-AS1, NDUFAF1, PDZD7, ENSG00000260285, WDR46, SASS6, POM121, AC027307.1, SIRT1, PNMA2,
USPL1, PLEKHM1P1, ARPC5L, ENSG00000269460, AMOTL2, SRRM2-AS1, NKIRAS2, ULBP1, NDUFB7, FOXRED1, MRPL34, C12orf43, RBKS, GLYCTK, RBM42, COTL1, ENSG00000225979, AHCYL2, PEX11G, AACS, ADRM1, AC124276.1, LARS1, AC246785.3, ZC3H11A,
ARHGEF19, SYT14, STEEP1, USP22, SH3BP4, SF3B2, NUP153, BMF, KRT13, PPIP5K2, ENSG00000255234, ENSG00000196605, EIF3I, FAF1, PPP1R11, TBC1D25, ENSG00000283485, LTA4H, FSTL3, EIF2B1, RPL8, RBBP8, MASTL, GPRC5A, CREB3L2-AS1,
RNVU1-1, ENSG00000241057, LYPD5, SYCE2, AL121944.1, BORCS7, IKBKB-DT, MRPL13, FBXO24, OSBPL11, NBPF12, AC009511.2, MIPEPP3, TRIM39, ENSG00000258325, ZNF609, SNAPC2, PACSIN3, FO704657.1, FUBP1, NCOR2, RHOBTB2, LINC01409, MRPL53, EFHD2,
AURKA, ULK3, ENSG00000256950, CSNK2A2, PCBP1-AS1, ENSG00000251508, NCAPD2, NELFA, ID2, FOXD3-AS1, ENSG00000279781, MTO1, GNAO1, SMIM12, ELF1, FBXO27, GFM1, H2AC15, A2ML1, C19orf53, TEF, THUMPD1, LGALS8, GPCPD1, AL022724.2,
PCNX2, ASB16-AS1, ABHD2, CBLN3, LOXL3, PPP4C, SLFN12, DLGAP1-AS6, SNRPD1, NDUFV2-AS1, PSMD1, SLMAP, CDC37L1-DT, EPOR, RPL9, EXT1, KPNB1, MDM4, SLC9A1, PAFAH1B1, ENO3, TBC1D10A, C19orf47, SCLY, ATF1,
GPS2, ICMT-DT, AL360181.4, ZNF649-AS1, VGLL4, SERTAD3, ZNF589, APTX, MIR4530, ANK2, ENSG00000238266, SNHG25, SSR4, UBE2V1, PHF12, ENSG00000275294, CGA, B3GALNT2, POLR2M, ENSG00000259425, GALNT9, PPIL6, RPRD1B, LRRC46, RANBP2,
LRRC63, OR1X5P, UBE2R2, CDC37, SLC11A2, LINC02098, CCDC192, MIR378D2HG, LOC124903670, PRPF4, SH3GLB1, NOP53, INTS5, ENSG00000248161, ZNF674-AS1, GSAP, PAWR, AC004908.2, BOD1, TMEM161B, PLA2G6, PDE7A, TSPAN31, AC009107.1, CLCN3,
IZUMO1, GPR107, TJP3, CCDC32, AC005696.1, BUB1B, KIF3B, HSPA13, PAMR1, SNHG20, LYPLAL1, RGS5, LINC01874, SGO1, YTHDF3, MAPK14, PNPLA8, HOOK2, LARP7, SIAH1, SLC25A12, ARG2, CENPQ, POT1, RN7SKP175,
DST, SLC22A11, RIIAD1, CHROMR, MAP2K1, ZNF780A, UQCRQ, AC008507.2, TMEM260, NUMA1, DISC1, JAK1, APBB3, ENSG00000267750, ENSG00000228667, MMUT, SPATA2, BRAP, XPOT, PLGRKT, ADNP, SINHCAF, SLC39A8, AL353708.3, RPL18,
AC145285.3, AC020658.5, SERTAD4, BBS7-DT, DYNC2I1, KCTD16, FBXO28, KCNQ2, SPTY2D1, AL512791.1, EIF4A1, CIB1, RRS1-DT, AL031665.2, ETF1, TMEM18, UBE2E2-DT, BCL6, CIAO3, ENSG00000151067, ENSG00000253630, PHF20, PLAU, SQSTM1, ENSG00000245958,
AL731577.2, HSPBAP1, NDUFC2-KCTD14, CDC42BPA, CHFR, GTF2H3, PRICKLE2-AS3, IFT38, TSLIG2, MRPS23, RHOBTB1, TTLL5, COPS8, ENSG00000271414, NKILA, ENSG00000279422, CLN3, DYNLT3, CSTF3-DT, MIR25, TMEM109, ZNF547, PAPLN, FKBP15, SCYL3,
BARHL1, HAUS5, YBX3, MIR378A, GNG7, AQP1, GPR20, LMO4, ZER1, PRC1, ENSG00000234476, FDXACB1, SSBP2, SSBP3, RPL15, MIR7974, EGR3, SLC25A46, POGZ, FBXO38, SPIRE1, PRKCE, UVSSA, MIR4522, GABARAPL1,
MIGA1, DRC2, AL358790.1, NUF2, SLC16A1, ARK2N, BZW2, TRMU, SCRN3, SMG7, RPL35, AGAP3, SPART-AS1, APBB2, KCTD2, EPHA3, INPP5J, SEC16A, AGFG2, PIK3R4, CTNNAL1, DENND3, SPACA5, ENSG00000258674, PDGFD,
GDF5, ARHGAP28, RPL41, SNRPE, UBE2M, GARS1, VDAC2, TTC4, PHC3, AC024575.1, ENSG00000228432, CPSF3, TRPC1, LGALSL, IQSEC3, ITGB1, ATG16L1, TBC1D16, MIR6860, AC005332.4, CPTP, METTL2B, DHX16, ENSG00000280155, WDR90,
TOR2A, INTS11, KIF17, LRRC40, SLC49A4, MTIF2, ENSG00000261717, SH2B1, MPI, NRP1, ENSG00000255054, ADAT2, ETFBKMT, FANK1, IFT74, DENND3-AS1, OTX1, PPIH, ENSG00000261332, PDCD7, STIL, BRAF, ENSG00000267322, RBM19, UTP23,
CREB5, ZFP92, SLC35F5, GOLPH3, ENSG00000262879, ZNF292, MCCC2, CRK, FKBP1A, MGAT5B, ATP6V1E2, DUSP12, LOC124904890, C6orf89, HSPE1-MOB4, RAB30-DT, LSM5, SRA1, TNFAIP1, CHMP1B, MPG, SPSB3, CIRSR, AL355112.1, KIFC1,
ASCC1, LRRTM2, HSPE1, FAM76A, SLC71A2, LASP1, LINC01013, PTPN13, FOXP2, SAP30L, FHL1, KCNH2, MIR759, SRCAP, BCRP2, NOTCH2NLA, DNAJB9, RP9, WDR31, OPA3, ELP4, SMIM10L2A, ENSG00000184220, AC011815.1, MECR,
BRMS1, ENSG00000271616, TP53INP2, ANKRD11, AC022447.2, PRDM2, AC083843.2, MTG2, BACC1, CMTR1, RPL7P30, DUSP1, CEP83-DT, MTHFS, SPATA1, ALG13, ENSG00000170919, DNAJC6, RNF139-DT, TMEM232, NR3C2, TPRKB, FBXO34, AREL1, TMEM147-AS1,
HSF2BP, UXT, AJ003147.2, COL4A4, ZFPL1, EML2, BBS7, UBE2T, CCDC33, KLC1, NKX6-1, NKAPP1, TBC1D15, MAT2B, ENSG00000250629, ADGRL1, SNHG17, DMAP1, MTERF1, FANK1-AS1, STK16, SLC9B1, AL139099.4, TCEAL8, CSTPP1,
NME2, ENSG00000227790, ATP5PD, AGPAT4, LINC01411, PTOV1, IQCH-AS1, ENSG00000228327, SPRY2, TTLL11, EDC3, KCNIP2, CBR3, SLC25A44, HM13, SNAP47, CDIPTOSP, FZD2, ENSG00000237786, AC078850.2, ZNF566, RNVU1-27, ZNF266, ENSG00000119812, CCBE1,
TRDMT1, CYP20A1, TGFB2, SIDT2, RAPGEF6, ATG4B, AL732314.6, MECOM, R3HDM2, HOXA3, LNPK, MIA3, LOC105371712, GALNT11, TMEM168, ZNF529, PCSK1, PLEKHM1, ENSG00000228293, MED10, STUM, KDM8, ENSG00000255104, IL15RA, H2AZ2-DT,
AC068418.1, SGTA, NFIL3, TMEM234, TMCC2, ENSG00000244167, PER1, PAXBP1, PTDSS2, CIMAP1C, ENSG00000257800, TPRA1, JMJD4, ITGA1, LINC01562, CD164, MRNIP, NUP155, PGBD2, MTCH2, ISG15, DHX29, ABHD17A, CREB1, POLR1H,
ENSG00000272894, AL118558.3, TBL3, POLR1HASP, GGA1, SLC31A1, HNRNPMP2, CCT6A, PAK1IP1, LARP1B, ZNF70, PDCD6, EIF2D, MIR1273C, MEF2A, HOXB6, ZBTB48, TSHZ1, MRTO4, IGFL4, AL035658.1, AC124067.1, RND2, ENSG00000244300, ENSG00000246250,
TSC22D1, PCED1A, SNORD15A, BPTF, TMEM91, PHKG2, ENSG00000215067, USP32, LINC01003, EHHADH, UBA6, TAF4B, CLINT1, B4GALT5, GCLM, SDR39U1, DNAJB4, ASCC3, GGACT, ENSG00000275406, RHOT1, CDIP1, RAB11B, ENSG00000279865, IGHV3-73,
AL359636.1, LINC01641, CPA4, ENSG00000112541, DYNC2I2, FHL1P1, LINC01586, FBXO22, SCARNA17, CDKN2C, DNAJB2, TTC16, RPL35A, SLC35D4, LYSET, TRAPPC1, TNFRSF10B, ENSG00000249590, SCAMP2, AL022334.2, Z99943.1, SYNCRIP, SLC39A3, RPUSD2, RNA5SP481,
NOP58, GLI3, ENSG00000236269, RAB3A, AC109597.2, HDAC6, LONP2, ENSG00000137843, ENSG00000260420, TMEM205, LOC124900275, ZBTB49, IQGAP2-AS1, DCDC1, LOC124901355, TRUB1, URGCP, ENSG00000179038, LACTB2, ENSG00000269590, ATF6, AP000936.1, ENSG00000245750, CENPH, VDAC3,
CLIC1, ENSG00000279691, ANKRD37, TRIM15, ENSG00000165121, RNY1, ENSG00000283619, AP002008.1, LINC01585, PPP1R35, CLDN4, SCG3, KLKP1, BDKRB2, SELENOH, ENSG00000226133, SAMM50, ACAD9, NUDT18, RAD51-AS1, R3HDM2-DT, USP30, METTL25B, SRD5A3-AS1, ENSG00000248807,
ZNF821, COL12A1, USP11, ENSG00000272086, UBE3D, AC087164.1, EGLN2, ENSG00000245552, STX16-NPEPL1, CCDC159, ZNF554, CBX4, OTUD6B, SDHD, SLC51B, ENSG00000234721, LRRC75B, ENSG00000268400, LINC01600, TDRKH-AS1, STAG1-DT, DUSP8, RPL32P27, PITPNM1, PLCD3,
U47924.2, ANKRD36B, KCTD21, NAP1L1, SYCP2, PDRG1, ENSG00000261202, RBM39, INO80B, DDX25, KHDRBS3, ROR1, ZNF629, ENSG00000224157, CLIP4, CNR1, AC026471.1, CERS4, SYNPO, PEX12, PNPLA3, SRP72P2, RFT1, LOC105370047, AAK1,
NGLY1, ENSG00000230641, INKA2, UNC50, MAFF, MIR7-3HG, LOC105372295, H3-3B, PPP6R1, TAF9B, PRKAG2, MRC2, SRRD, CLDN6, SHC2, ZNF778-DT, RAB7A, AC009812.1, YAE1, CFAP410, SBK1, MOCS3, SNRNP200, RARS1, PAIP2,
DDX5, TRIP12, KIF13B, SLC25A37, PPP1R3D, FBXO16, TTC7A, AL049597.2, SAMD4A, OTUB1, GOLGA2, MLF1, AL359711.2, SF3B6, ENSG00000234350, ENSG00000236056, RUVBL2, CDC42EP1, NADK2, FNIP2, CDS1, DCUN1D5, GCC2-AS1, SLC30A6, NFIB,
CEBPZ, CA12, CD81, GBA1, TFPT, PTP4A1, RFXANK, GUSBP1, UTP11, RAD9A, RN7SL1, GBF1, RRP1B, PEX6, SF3A1, MIB2, XRCC1, PMVK, ENSG00000270761, SESN3, IFT20, TMEM127, TMEM62, BBOX1-AS1, NOG,
NPHP3-ACAD11, SMIM10, SLC2A4, LINC01778, COA5, SUPT6H, OGFRL1, ENSG00000283147, ATP2B1, ENSG00000177337, AC104123.1, ZCRB1, MFAP1, ZNF669, ENDOV, SUPT5H, ENSG00000235819, TSHZ2, PBX2, CWC25, FOXP4, ARB2A, AC067930.1, CSTF3, DNAJC24,
AL031668.1, HIRIP3, SEPTIN7P2, PRMT9, AP000356.1, TMEM30A-DT, ARL4D, KDM3A, ZNF26, GRAMD1B, USP3, CTDNEP1, PPM1F, ARF4, TASOR2, TTC9C, CACYBP, RUNDC3A, STMN3, NR2C2, MTREX, ENSG00000206828, EPHA2, ENSG00000124593, ARID1A,
IGHMBP2, AL645608.8, SLC38A6, ASB6, PDE4D, FIRRM, ENSG00000247735, LOC100130612, CLDND1, CHDH, GEM, ASS1P5, LGI4, FCF1, TNPO1, IDH3B, FRMD4B, TIRAP-AS1, DGUOK, SCARNA16, MIR7160, MAP3K13, FXYD2, ANKRD13C, FAM241B,
NTS, MSI2, PRRC2C, LSMEM1, SLC6A17, TTC23, MIR4453HG, DDX19A-DT, ANKS1B, TAX1BP1, GCNT2, AL358933.1, AC103925.1, ASXL3, STAG3L3, CSNK1G2-AS1, ARMC5, POLR2J3-UPK3BL2, ANKHD1-EIF4EBP3, RABEP1, BCL2L11, JMJD8, INO80E, ANK1, FDXR,
ENSG00000180385, GINS1, MIR4757, MAFK, ZNF580, AL627171.1, CLCN3P1, COPS5, ELMOD3, UBLCP1, SVIL, YME1L1, ASAH2B, NDUFB1, RNPS1, PIK3R1, USP9X, ID2-AS1, THAP9, AC084809.1, CD81-AS1, GINS3, EIF1AD, CTC1, AKR1D1,
OXSM, INPP5A, RN7SKP91, KPNA2, TRMT10C, CCDC88B, CCDC91, LRRC41, CAPZA2, AC016773.1, FAM228B, POLR3A, CDC42SE1, MAPK8IP3, ORMDL3, ZNF664, TSNAX-DISC1, CADM1-AS1, U2AF2, CSNK1D, ZNF286A, UFSP2, AK6, CD2AP, USP14,
CAPRIN2, GTPBP2, ICA1L, CZIB, ENSG00000228624, ENSG00000163156, TRIM3, MUL1, SPAG4, AEBP2, BBC3, MAPK9-DT, ATF3, TYW2, RNF14, AC022146.2, NCR3LG1, RETSAT, SELENOF, ENC1, RBMXL1, HLA-DQA1, NPPC, RDH13, HSF1,
SNORD52, RPL7A, DNA2, ENSG00000139323, RHOBTB3, NRF1, SCUBE1-AS1, ERCC5, ENSG00000250770, ENSG00000270607, ANKRD12, WDR1, TRAV2, GATA2, CCIN, AC005520.5, PDE4DIPP6, PTGES3L, DLAT, AMN1, ELOVL7, DRC8, KAT6B, POLR2J, AASDH,
IFRD1, DOC2A, TBC1D9, ENSG00000280129, BRPF1, PPP1R15B, KIF23-AS1, AC100788.1, ENSG00000283352, HAX1, PRKCSH, AC100871.2, NOL11, SMG5, ANKRD17-DT, SAP30BP, MEIOC, CWC15, ENSG00000223815, MMP24OS, AC135050.5, CHMP1A, ELOVL5, LL0XNC01-250H12.3, H3C6,
ATP13A4, RAB6C-AS1, DLG4, SUSD1, ALG12, CSTF1, CEROX1, DDX49, SULT2B1, CZIB-DT, SRP54, S1PR2, CCT6B, PRUNE1, ENSG00000279322, DMAC2, ENSG00000270090, ENSG00000233483, RDH10-AS1, PELO, MSL2, PEX3, LIN9, PAQR8, CFAP96,
SART3, MARCHF6, ARIH1, ATP5F1D, ACBD3, AC073957.2, NDC80, AL078604.2, DNAJB6, PFKFB3-AS1, LIN54, FAM186A, NSMF, CDADC1, HERPUD1, LEMD3, DDX18, RAI1, MEIOB, ULK4, IGF1R, LAPTM4B, RPS15, RFX1, ANKRD17,
LTV1, NES, TGFBI, PTK2, DAGLB, AHSA2P, DR1, RNU6-1276P, AJ003147.1, TRMT2A, SETD9, C1orf74, LINC03011, GIPC2, PCBP3, CACNB2, MPV17, CMAS, RAD51C, POC1B-GALNT4, SLC19A1, DDOST, S100A11, CDC42, SLC41A1,
ANK3, MAPRE2, CFAP68, ETV5, MRNIP-DT, SLC35B1, CASZ1, LYRM2, PPP3R1, TMEM198, TMF1, SYNPO2, PRXL2C, H4C5, AFF4-DT, ENSG00000255139, LINC02003, IFT52, PYGO2, KIF15, HFM1, GTF3C3, ZNRD2, LEMD2, AL161421.1,
CFAP20DC, TRA2A, BFAR, ENSG00000277524, CANX, MIR615, IQSEC1, ADGRL2, MCF2L, NCKAP1L, PRNP, NABP2, UBIAD1, COXFA4L3, YIF1B, CDCA7P1, ANKRD9, CCNI, AL355490.2, STOML1, TGILR, LYPLAL1-DT, AMPH, DNAH11, ZNF566-AS1,
PCSK4, ENSG00000228111, ENSG00000278773, ANKHD1-DT, C1orf52, TMEM87A, C1QBP, HEXA-AS1, EFCAB14, PAQR4, PKDCC, RAB30, SLC35E1, HPSE, R3HCC1L, KRTAP5-AS1, ZNF57, RPS3, NEAT1, TCFL5, RFX2, ENSG00000267642, NOC4L, PPP2CA, RBM4,
LTBP1, AC090844.2, POLE3, NOP9, TUT1, CCDC30, ZCWPW1, AL160291.1, NKAIN4, LOC124902453, FOXQ1, ZSCAN21, ENSG00000231856, ARIH2, C11orf71, TGFB1, PFDN1, HTR3B, PSMG3-AS1, NSMCE3, RANBP6, TUBGCP6, DNAJC11, SELENOK, TTC1,
AL138995.1, NUBP1, STIM1, RNVU1-31, SEPTIN7P1, RNF146, CEP295NL, ZCCHC17, ENSG00000276805, TSSK6, ATXN2L, RNFT1, TBX3, ZNF668, UNC5B, MTHFR, RABIF, SPRED1, ENSG00000227198, PNPLA6, OTUD6B-AS1, MIMS1, RUVBL1, C20orf141, MIR4779,
UBR7, IMPDH1, LINC01275, ZNF225, SECISBP2, FAM174A, VCPKMT, AC135457.1, UBE2S, EEF1A1, COMTD1, FES, NPRL2, PTPN23, ZNF521, SMARCAD1-DT, ENSG00000267375, DCTN2, CHMP6, KAT7, PFDN4, BRMS1L, CAMTA2, BAZ2A, TRAF3IP2-AS1,
TFAP2A, ENSG00000229612, SNORA13, RNASEH1, COX16, DOK1, SMG1P1, PCDHGA11, GTF3C1, TSNAX, ZZEF1, SPATA33, EIF2AK3-DT, CACTIN, CPEB1, OIP5-AS1, LRP2BP, SCYL2, SF1, LINC01128, OGT, EMC7, PIGO, FOS, CDKN2D,
CHMP4A, REEP3, GNB1L, RING1, ARHGAP4, AC007405.3, LMF1, AL078645.1, HCN4, QSER1, RN7SL2, GCC1, ENSG00000265257, ENSG00000228903, SCFD1, SLC25A6, ZNF574, PDE8B, NKAIN1, ADAM10, LINC02093, ZNF593, STT3A, LINC01273, ENSG00000220378,
KAT6A, CPE, SNORA40C, HSPD1, LHX2, AC091965.1, SENP2, TYW1, PRSS23, MLF1-DT, TNKS, STK38L, KIAA1143, MARCHF8, CSK, AP2B1, RAD51, MAGOH, TMOD1, GAPDHP22, FBXL18, KRT7-AS, SMARCC1, NDUFA10, TLCD5,
CREM, COMMD2, CDK11B, MEF2C-AS2, GSTA4, ZNF543, PICALM, ENSG00000228917, ENSG00000263212, EXD2, MIR1302-3, AASS, CAPN7, PCSK2, KMT2A, ENSG00000272192, PROX1, TMEM121B, GAR1, LINC00957, LAS1L, ENSG00000248925, MCOLN3, AL442071.1, AFAP1,
ACBD4, RIF1, PRPF6, WDR33, PIGL, ABCA7, AC025283.2, MRPL10, CCNJL, RNU6-1196P, RHOQ, SGMS1, TIMM8B, TAFAZZIN, MAP3K3, GSTK1, ERH, CCNK, AKT1, USP16, PAM16, LAMA4, ENSG00000258924, SPPL2B, COG7,
PUM3, PLEKHG5, AC093512.1, PPCDC, KLRK1-AS1, BEST1, SMARCAD1, MIR93, GHITM, OCEL1, ATPAF1, ANGPTL6, NARS2, LMTK2, RNVU1-2, GARIN5A, NAA16, AC211476.2, PDE8A, MTMR2, LATS2, PABIR3, PKD1L2, SLC39A14, CYB5D2,
HOXC4, THAP9-AS1, MAOA, HOXC13, USP2-AS1, ZNF146, B4GAT1-DT, FEM1A, MCRS1, AP001269.4, RHCE, INHBA, ZNF182, ENSG00000223635, CHIT1, MIR132, SLC22A17, DNM1, TSNAX-DT, FAM185A, SETDB1, SNU13, SNHG7, AL133481.1, TAB2,
STRA6, CCSER2, HUWE1, TFRC, ENSG00000237864, OXSR1, SNAP25, ENSG00000237054, CPNE8, IST1, ENO1, WNT3, ENSG00000279708, NOLC1, ENSG00000280440, HOXA-AS3, SEPTIN1, ENSG00000253390, HSDL2, ENSG00000267144, MAP4K5, AGGF1, MYH9, SDC4, CAGE1,
METTL21A, DDIT4, DGKH, GFRA3, CFAP144, RPL31, AVL9, PSMD3, USP2, AL450344.3, RAP1B, MIR9-1HG, EIF4E, AP5Z1, GZF1, TMEM183A, ATP8A1, MAGOH-DT, ID1, TGFB3, ENSG00000231441, WASF2, LGALS8-AS1, ENSG00000227775, PPIG,
ALKBH5, SCAF1, AL020997.2, DGAT2-DT, EIF2A, H2BP3, CCDC90B, MINCR, SHB, PCNP
